GO term: protein localization to vacuolar membrane
Species: Mus musculus
Database: Gene Ontology annotations
Description: A process in which a protein is transported to, or maintained in, a location within a vacuolar membrane.
Identifier: GO:1903778
Synonyms: protein localisation in vacuolar membrane; protein localisation to vacuolar membrane; protein localization in vacuolar membrane
Parent terms: is a protein localization to membrane; is a protein localization to vacuole
Child terms with annotated genes: protein targeting to vacuolar membrane (1)
Aspect: biological process
Evidence codes: IEA electronic annotation; IMP mutant phenotype; ISO sequence orthology

Genes annotated directly (1):
- Sh3glb1 (SH3-domain GRB2-like B1 (endophilin)): involved in, IMP PMID:21068542; IEA; ISO

Further genes annotated to more specific terms (1):
Irgm2
